malate metabolic process (GO:0006108)
Mus musculus, miEAA, GO Annotations indirect mature

microRNAs (2):
mmu-miR-24-3p, mmu-miR-743a-3p
